GO term: arsonoacetate metabolic process
Species: Rattus norvegicus
Database: Gene Ontology annotations
Description: The chemical reactions and pathways involving arsonoacetate, a synthetic, organic compound containing a single arsenic atom. Arsonoacetate and other arsenic containing compounds are used in agricultural applications as animal feed additives, cotton defoliants and post-emergence grass herbicides.
Identifier: GO:0018872
Synonyms: arsonoacetate metabolism
Parent terms: is a xenobiotic metabolic process; is a carboxylic acid metabolic process
Aspect: biological process
Evidence codes: IBA biological aspect of ancestor; IDA direct assay; ISO sequence orthology

Genes annotated directly (2):
- As3mt (arsenite methyltransferase): involved in, IDA PMID:11790780; IBA; ISO
- Hemk2 (HemK methyltransferase 2, ETF1 glutamine and histone H4 lysine): involved in, ISO
